pml
Homo sapiens, Harmonizome dataset GeneRIF Biological Term Annotations

promyelocytic leukemia. The protein encoded by this gene is a member of the tripartite motif (TRIM) family. The TRIM motif includes three zinc-binding domains, a RING, a B-box type 1 and a B-box type 2, and a coiled-coil region. This phosphoprotein localizes to nuclear bodies where it functions as a transcription factor and tumor suppressor. Its expression is cell-cycle related and it regulates the p53 response to oncogenic signals. The gene is often involved in the translocation with the retinoic acid receptor alpha gene associated with acute promyelocytic leukemia (APL). Extensive alternative splicing of this gene results in several variations of the protein's central and C-terminal regions; all variants encode the same N-terminus. Alternatively spliced transcript variants encoding different isoforms have been identified. [provided by RefSeq, Jul 2008] (NCBI Entrez Gene Database, 5371)

Set type: biological term
Association: gene-biological term associations from literature-supported statements describing functions of genes
Measurement: association by literature curation

Genes (80):
- AXIN1 (axin 1)
- BACH2 (BACH transcriptional regulator 2)
- BIRC5 (baculoviral IAP repeat containing 5)
- BLM (BLM RecQ like helicase)
- CASP8AP2 (caspase 8 associated protein 2)
- CCNT1 (cyclin T1)
- CDK9 (cyclin dependent kinase 9)
- CEBPB (CCAAT enhancer binding protein beta)
- CEBPE (CCAAT enhancer binding protein epsilon)
- CHEK2 (checkpoint kinase 2)
- CHFR (checkpoint with forkhead and ring finger domains)
- CIITA (class II major histocompatibility complex transactivator)
- COIL (coilin)
- CREBBP (CREB binding lysine acetyltransferase)
- CSNK1A1 (casein kinase 1 alpha 1)
- CSNK2A1 (casein kinase 2 alpha 1)
- CXCL10 (C-X-C motif chemokine ligand 10)
- DAXX (death domain associated protein)
- DHX9 (DExH-box helicase 9)
- DIABLO (diablo IAP-binding mitochondrial protein)
- EGFR (epidermal growth factor receptor)
- EIF3K (eukaryotic translation initiation factor 3 subunit K)
- EIF4E (eukaryotic translation initiation factor 4E)
- ELF4 (E74 like ETS transcription factor 4)
- EP300 (EP300 lysine acetyltransferase)
- H3-3A (H3.3 histone A)
- HDAC7 (histone deacetylase 7)
- HIF1A (hypoxia inducible factor 1 subunit alpha)
- HIPK2 (homeodomain interacting protein kinase 2)
- HMBOX1 (homeobox containing 1)
- HSPA8 (heat shock protein family A (Hsp70) member 8)
- IFNG (interferon gamma)
- IL6 (interleukin 6)
- KAT6A (lysine acetyltransferase 6A)
- KLHL20 (kelch like family member 20)
- LYZ (lysozyme)
- MAPK1 (mitogen-activated protein kinase 1)
- MAPK11 (mitogen-activated protein kinase 11)
- MAPK7 (mitogen-activated protein kinase 7)
- MORC3 (MORC family CW-type zinc finger 3)
- MRE11 (MRE11 double strand break repair nuclease)
- MTOR (mechanistic target of rapamycin kinase)
- NFATC2 (nuclear factor of activated T cells 2)
- NR4A1 (nuclear receptor subfamily 4 group A member 1)
- PAWR (pro-apoptotic WT1 regulator)
- PIAS4 (protein inhibitor of activated STAT 4)
- PIN1 (peptidylprolyl cis/trans isomerase, NIMA-interacting 1)
- PML (PML nuclear body scaffold)
- PRKCD (protein kinase C delta)
- RAD51 (RAD51 recombinase)
- RARA (retinoic acid receptor alpha)
- RCOR1 (REST corepressor 1)
- RNF111 (ring finger protein 111)
- RNF4 (ring finger protein 4)
- RPAIN (RPA interacting protein)
- SATB1 (SATB homeobox 1)
- SELL (selectin L)
- SENP6 (SUMO specific peptidase 6)
- SMARCB1 (SWI/SNF related BAF chromatin remodeling complex subunit B1)
- SP100 (SP100 nuclear body protein)
- SPI1 (Spi-1 proto-oncogene)
- STAT3 (signal transducer and activator of transcription 3)
- SUMO1 (small ubiquitin like modifier 1)
- SUMO2 (small ubiquitin like modifier 2)
- SUMO3 (small ubiquitin like modifier 3)
- TBX2 (T-box transcription factor 2)
- TDP2 (tyrosyl-DNA phosphodiesterase 2)
- TNF (tumor necrosis factor)
- TOPBP1 (DNA topoisomerase II binding protein 1)
- TOPORS (TOP1 binding arginine/serine rich protein, E3 ubiquitin ligase)
- TP53 (tumor protein p53)
- TP63 (tumor protein p63)
- TP73 (tumor protein p73)
- TRIM28 (tripartite motif containing 28)
- UHRF1 (ubiquitin like with PHD and ring finger domains 1)
- USP7 (ubiquitin specific peptidase 7)
- WRN (WRN RecQ like helicase)
- YAP1 (Yes1 associated transcriptional regulator)
- ZFHX3 (zinc finger homeobox 3)
- ZMYM2 (zinc finger MYM-type containing 2)
